BCL11A (BCL11 transcription factor A) (part 2 of 3)
Homo sapiens, TFLink, small- and large-scale evidence

Targets, continued:
GPR88, GPRC5A, GPRC5C, GPRIN1, GPRIN2, GPS1, GPS2, GPSM2, GPSM3, GPT, GPT2, GPX1, GPX4, GRAMD1A, GRAMD1B, GRAMD1C, GRAMD2A, GRAMD2B, GRAP2, GRB10, GRB2, GREB1L, GREM2, GRHL1, GRHL3,
GRHPR, GRID1, GRIFIN, GRIK3, GRIK4, GRIN2A, GRIN2C, GRIN2D, GRIN3A, GRIN3B, GRINA, GRK2, GRK3, GRK4, GRK5, GRK6, GRM1, GRM8, GRN, GRPEL1, GRPEL2, GRSF1, GRWD1, GSAP, GSC2,
GSDMA, GSDMB, GSDME, GSE1, GSG1L, GSK3A, GSK3B, GSKIP, GSN, GSPT1, GSR, GSTA4, GSTCD, GSTO1, GSTO2, GSTP1, GSTZ1, GTF2A1, GTF2A2, GTF2B, GTF2E2, GTF2F1, GTF2F2, GTF2H1, GTF2H3,
GTF2H4, GTF2H5, GTF2I, GTF3C1, GTF3C3, GTF3C4, GTF3C5, GTPBP10, GTPBP2, GTPBP3, GTPBP4, GTPBP6, GTPBP8, GTSE1, GUCD1, GUCY2D, GUF1, GUK1, GULP1, GUSB, GVQW3, GXYLT1, GYPA, GYPB, GYPC,
GYPE, GYS1, GZF1, GZMK, H1-0, H1-10, H1-2, H1-3, H1-4, H1-5, H2AC11, H2AC12, H2AC14, H2AC20, H2AC21, H2AC4, H2AC6, H2AX, H2AZ1, H2AZ2, H2BC11, H2BC12, H2BC13, H2BC14, H2BC15,
H2BC17, H2BC18, H2BC21, H2BC26, H2BC3, H2BC4, H2BC5, H2BC9, H3-3A, H3C1, H4C1, H6PD, HAAO, HABP4, HACD1, HACD2, HACD3, HACL2, HADHA, HADHB, HAGH, HAGHL, HAP1, HAPSTR1, HARBI1,
HARS1, HARS2, HASPIN, HAT1, HAUS1, HAUS2, HAUS3, HAUS4, HAUS8, HAVCR2, HAX1, HBB, HBEGF, HBG2, HBM, HBP1, HBZ, HCCS, HCFC1, HCFC1R1, HCFC2, HCST, HDAC1, HDAC10, HDAC11,
HDAC2, HDAC3, HDAC4, HDAC6, HDAC7, HDAC8, HDAC9, HDDC2, HDDC3, HDGF, HDHD2, HDIP1, HDLBP, HEATR5A, HEATR5B, HEBP2, HECA, HECTD1, HECTD3, HECTD4, HECW1, HECW2, HEG1, HELLS, HELQ,
HELZ, HELZ2, HEMK1, HENMT1, HEPH, HERC1, HERC3, HERC4, HERC5, HERC6, HERPUD1, HERPUD2, HES1, HES2, HES3, HES4, HES5, HES6, HES7, HESX1, HEXA, HEXB, HEXD, HEXIM1, HEXIM2,
HEY1, HEY2, HFM1, HGFAC, HGSNAT, HHAT, HHATL, HHEX, HIBADH, HIBCH, HIC1, HIF1A, HIGD1A, HIKESHI, HILPDA, HINT2, HINT3, HIP1, HIP1R, HIPK1, HIPK2, HIPK3, HIRA, HIRIP3, HIVEP1,
HIVEP2, HIVEP3, HJURP, HJV, HK1, HLA-B, HLA-DMA, HLA-DMB, HLA-DPA1, HLA-DQA1, HLA-DRA, HLA-F, HLCS, HLF, HLTF, HLX, HM13, HMBOX1, HMBS, HMCES, HMG20A, HMG20B, HMGA1, HMGB1, HMGCL,
HMGCR, HMGCS1, HMGN2, HMGN4, HMGXB3, HMGXB4, HMMR, HMOX1, HMOX2, HMSD, HMX1, HMX3, HNF1B, HNF4G, HNRNPA0, HNRNPA1, HNRNPA2B1, HNRNPA3, HNRNPAB, HNRNPC, HNRNPD, HNRNPDL, HNRNPF, HNRNPH1, HNRNPH2,
HNRNPH3, HNRNPK, HNRNPL, HNRNPLL, HNRNPM, HNRNPR, HNRNPU, HNRNPUL1, HNRNPUL2, HNRNPUL2-BSCL2, HOMER1, HOMER2, HOMEZ, HOOK2, HOOK3, HOPX, HOXA1, HOXA10, HOXA11, HOXA13, HOXA4, HOXA9, HOXB3, HOXB5, HOXB8,
HOXB9, HOXC5, HOXC8, HOXC9, HOXD10, HOXD13, HPCAL1, HPF1, HPN, HPS1, HPS3, HPS4, HPS5, HPS6, HRAS, HRCT1, HRH3, HS1BP3, HS3ST4, HS6ST1, HS6ST3, HSBP1, HSBP1L1, HSCB, HSD11B1L,
HSD11B2, HSD17B10, HSD17B12, HSD17B14, HSD17B3, HSD17B4, HSD17B6, HSD17B8, HSD3B7, HSDL1, HSDL2, HSF1, HSF2BP, HSF4, HSF5, HSH2D, HSP90AA1, HSP90AB1, HSP90B1, HSPA12A, HSPA12B, HSPA13, HSPA14, HSPA1A, HSPA1B,
HSPA1L, HSPA2, HSPA4, HSPA4L, HSPA5, HSPA6, HSPA8, HSPA9, HSPB1, HSPBAP1, HSPBP1, HSPD1, HSPE1, HSPE1-MOB4, HSPG2, HSPH1, HTD2, HTR3A, HTR5A, HTR7, HTRA2, HTT, HUS1, HUWE1, HVCN1,
HYAL2, HYAL3, HYI, HYOU1, HYPK, IAH1, IARS1, IBA57, IBTK, ICA1L, ICAM1, ICAM2, ICAM3, ICAM4, ICAM5, ICE1, ICE2, ICMT, ID1, ID2, ID3, ID4, IDE, IDH1, IDH2,
IDH3B, IDH3G, IDI1, IDO1, IER2, IER3, IER3IP1, IER5, IER5L, IFFO1, IFI16, IFI27L1, IFI30, IFI35, IFI44, IFI44L, IFIH1, IFIT3, IFIT5, IFITM1, IFITM3, IFNA14, IFNAR1, IFNAR2, IFNGR1,
IFNLR1, IFRD1, IFRD2, IFT122, IFT140, IFT20, IFT25, IFT38, IFT56, IFT70A, IFT74, IFT80, IGBP1, IGDCC4, IGF1, IGF1R, IGF2BP2, IGF2BP3, IGF2R, IGFBP4, IGFLR1, IGHA1, IGHJ6, IGHM, IGHMBP2,
IGHV3-48, IGKV4-1, IGLJ3, IGLL1, IGLV10-54, IGLV4-69, IGLV6-57, IGLV8-61, IGSF9B, IHH, IK, IKBIP, IKBKB, IKBKE, IKBKG, IKZF1, IKZF2, IKZF3, IKZF4, IKZF5, IL10RA, IL10RB, IL11, IL11RA, IL12A,
IL12B, IL12RB1, IL12RB2, IL13, IL13RA1, IL15, IL15RA, IL16, IL17RA, IL17RB, IL17RC, IL17RD, IL18R1, IL18RAP, IL1R1, IL1R2, IL1RN, IL21R, IL23A, IL23R, IL27, IL27RA, IL2RA, IL2RB, IL2RG,
IL32, IL34, IL3RA, IL40, IL4I1, IL4R, IL5, IL5RA, IL6ST, IL7, IL7R, IL9R, ILDR1, ILDR2, ILF2, ILF3, ILK, ILKAP, ILRUN, IMMP1L, IMMP2L, IMMT, IMP3, IMPA1, IMPA2,
IMPACT, IMPDH1, IMPDH2, INAFM1, INAFM2, INAVA, INCA1, INF2, ING1, ING2, ING3, ING5, INHA, INHBA, INHBB, INHBE, INIP, INKA2, INO80, INO80B, INO80B-WBP1, INO80C, INO80E, INPP1, INPP4B,
INPP5A, INPP5B, INPP5D, INPP5E, INPP5F, INPPL1, INSIG1, INSIG2, INSM1, INSM2, INSR, INSYN1, INSYN2A, INTS1, INTS10, INTS11, INTS12, INTS13, INTS14, INTS15, INTS2, INTS3, INTS4, INTS6, INTS6L,
INTS7, INTS9, INTU, IP6K1, IP6K2, IPCEF1, IPMK, IPO11, IPO13, IPO4, IPO5, IPO7, IPPK, IQANK1, IQCB1, IQCC, IQCE, IQCH, IQCN, IQGAP1, IQGAP2, IQSEC1, IQUB, IRAG2, IRAK1,
IRAK2, IRAK3, IREB2, IRF1, IRF2, IRF2BP1, IRF2BP2, IRF2BPL, IRF3, IRF4, IRF5, IRF6, IRF7, IRF8, IRF9, IRGQ, IRS1, IRS2, IRX1, IRX2-DT, IRX4, ISCA1, ISCU, ISG15, ISG20,
ISG20L2, ISL2, ISM2, ISOC1, ISOC2, IST1, ISX, ISY1, ISYNA1, ITCH, ITFG1, ITGA1, ITGA3, ITGA4, ITGA7, ITGA9, ITGAE, ITGAL, ITGAV, ITGAX, ITGB1, ITGB1BP1, ITGB2, ITGB3, ITGB3BP,
ITGB4, ITGB6, ITGB7, ITGB8, ITIH1, ITK, ITM2A, ITM2B, ITPA, ITPK1, ITPKA, ITPKB, ITPKC, ITPR1, ITPR2, ITPRID2, ITPRIP, ITSN1, ITSN2, IVD, IVL, IVNS1ABP, IZUMO1, IZUMO4, JADE1,
JADE2, JAG1, JAG2, JAK1, JAK2, JAK3, JAKMIP1, JAML, JARID2, JDP2, JKAMP, JMJD1C, JMJD4, JMJD6, JMJD8, JMY, JOSD1, JOSD2, JPH1, JPT1, JPT2, JRK, JRKL, JSRP1, JUN,
JUNB, JUND, JUP, KANK2, KANK3, KANSL1, KANSL1L, KANSL2, KANSL3, KARS1, KAT14, KAT2A, KAT2B, KAT5, KAT6A, KAT6B, KAT7, KATNA1, KATNAL1, KATNBL1, KAZALD1, KAZN, KBTBD2, KBTBD4, KBTBD6,
KCMF1, KCNA1, KCNA2, KCNA3, KCNA4, KCNA6, KCNAB1, KCNAB2, KCNB1, KCNB2, KCNC3, KCNC4, KCND2, KCND3, KCNG2, KCNG3, KCNH1, KCNH2, KCNH3, KCNH4, KCNH6, KCNH8, KCNIP2, KCNIP3, KCNJ11,
KCNJ4, KCNJ5-AS1, KCNK1, KCNK5, KCNK7, KCNK9, KCNMA1, KCNMB4, KCNN1, KCNN3, KCNQ2, KCNQ3, KCNQ5, KCNS2, KCNS3, KCTD1, KCTD10, KCTD11, KCTD13, KCTD14, KCTD15, KCTD17, KCTD18, KCTD2, KCTD20,
KCTD21, KCTD3, KCTD5, KCTD6, KCTD7, KCTD9, KDELR1, KDELR2, KDM1A, KDM1B, KDM2A, KDM2B, KDM3A, KDM3B, KDM4A, KDM4B, KDM4C, KDM5A, KDM5B, KDM5C, KDM6A, KDM6B, KDM7A, KDM8, KDSR,
KEAP1, KGD4, KHDC1, KHDRBS1, KHDRBS3, KHK, KHNYN, KHSRP, KIAA0232, KIAA0513, KIAA0753, KIAA0825, KIAA0930, KIAA1143, KIAA1191, KIAA1210, KIAA1217, KIAA1328, KIAA1549, KIAA1549L, KIAA1586, KIAA1614, KIAA1671, KIAA1958, KIAA2013,
KIF11, KIF13A, KIF13B, KIF14, KIF15, KIF16B, KIF18A, KIF18B, KIF19, KIF1A, KIF1B, KIF1C, KIF20B, KIF21A, KIF21B, KIF22, KIF23, KIF26A, KIF26B, KIF27, KIF2A, KIF3B, KIF5B, KIF6, KIF9,
KIFC1, KIFC2, KIFC3, KIN, KIR3DX1, KIRREL3, KL, KLC1, KLC2, KLC4, KLF1, KLF10, KLF11, KLF13, KLF14, KLF15, KLF16, KLF2, KLF3, KLF6, KLF7, KLHDC1, KLHDC4, KLHDC7B, KLHDC8A,
KLHDC8B, KLHDC9, KLHL11, KLHL17, KLHL18, KLHL2, KLHL20, KLHL21, KLHL22, KLHL24, KLHL27, KLHL29, KLHL32, KLHL35, KLHL36, KLHL42, KLHL5, KLHL6, KLHL8, KLHL9, KLKB1, KLLN, KLRD1, KLRG1, KLRK1,
KMT2A, KMT2B, KMT2C, KMT2D, KMT2E, KMT5A, KMT5B, KMT5C, KNDC1, KNL1, KNTC1, KPNA1, KPNA2, KPNA3, KPNA4, KPNA6, KPNB1, KPTN, KRABD2, KRABD3, KRAS, KREMEN1, KREMEN2, KRI1, KRIT1,
KRR1, KRT15, KRT18, KRT222, KRT77, KRT8, KRT80, KRT83, KRTAP2-3, KRTAP2-4, KRTAP6-1, KRTCAP2, KRTCAP3, KRTDAP, KSR1, KSR2, KTI12, KTN1, KXD1, KYAT1, L2HGDH, L3HYPDH, L3MBTL1, LACC1, LACTB,
LACTB2, LAGE3, LAIR1, LAMA1, LAMA2, LAMA3, LAMA5, LAMB1, LAMB2, LAMC1, LAMC3, LAMP1, LAMP2, LAMTOR1, LAMTOR2, LAMTOR3, LAMTOR4, LAMTOR5, LANCL1, LANCL2, LAP3, LAPTM4B, LAPTM5, LARGE1, LARP1,
LARP1B, LARP4, LARP4B, LARP6, LARP7, LARS2, LAS1L, LASP1, LAT2, LATS1, LATS2, LAX1, LBH, LBHD1, LCA5L, LCAT, LCE3A, LCK, LCLAT1, LCN10, LCN15, LCN8, LCOR, LCORL, LCP1,
LDAH, LDB1, LDB3, LDHA, LDHD, LDLR, LDLRAD3, LDLRAD4, LDLRAP1, LEMD2, LENG8, LEO1, LEPR, LEPROT, LEPROTL1, LETM1, LETM2, LETMD1, LFNG, LGALS1, LGALS3, LGALS8, LGMN, LGR4, LHCGR,
LHPP, LHX2, LHX3, LHX4, LIAT1, LIG4, LILRB1, LILRB4, LIMA1, LIMD1, LIMD2, LIME1, LIMK1, LIMS1, LIN28A, LIN28B, LIN37, LIN54, LIN7B, LIN7C, LINC02694, LINC02898, LINC02961, LINC03040, LINS1,
LIPA, LIPC, LIPT1, LIPT2, LITAF, LIX1, LLGL1, LLGL2, LMBR1, LMBR1L, LMF1, LMF2, LMNA, LMNB1, LMNB2, LMNTD2, LMO2, LMO4, LMTK1, LMX1B, LNP1, LNPEP, LNPK, LNX1, LNX2,
LOC100505841, LOC112694756, LOC402624, LOC441493, LOC645967, LONP1, LONP2, LONRF1, LONRF3, LOX, LOXL3, LPAR1, LPCAT1, LPCAT3, LPCAT4, LPGAT1, LPIN1, LPIN2, LPXN, LRBA, LRCH1, LRCH3, LRCH4, LRFN4, LRIG1,
LRIG2, LRIG3, LRMDA, LRP1, LRP10, LRP11, LRP12, LRP2, LRP2BP, LRP3, LRP4, LRP5, LRP5L, LRP6, LRP8, LRR1, LRRC10B, LRRC14, LRRC14B, LRRC20, LRRC23, LRRC24, LRRC26, LRRC27, LRRC28,
LRRC32, LRRC34, LRRC36, LRRC37A, LRRC37A3, LRRC37B, LRRC3C, LRRC40, LRRC41, LRRC42, LRRC43, LRRC47, LRRC49, LRRC4C, LRRC56, LRRC57, LRRC58, LRRC59, LRRC61, LRRC71, LRRC75A, LRRC75B, LRRC8A, LRRC8B, LRRC8C,
LRRC8D, LRRCC1, LRRD1, LRRFIP1, LRRFIP2, LRRIQ3, LRRK2, LRRN4, LRRTM3, LRSAM1, LRTM1, LRTM2, LRTOMT, LRWD1, LSG1, LSM1, LSM10, LSM11, LSM14A, LSM14B, LSM2, LSM4, LSM5, LSM6, LSM8,
LSP1, LSR, LSS, LST1, LTA, LTAP1, LTB4R, LTBP2, LTBP3, LTBP4, LTBR, LTC4S, LTK, LTN1, LTO1, LTV1, LUC7L, LUC7L2, LUC7L3, LUZP1, LY6K, LY75, LY86, LY9, LYL1,
LYLDT1, LYN, LYNX1, LYPD6, LYPD6B, LYPLA1, LYPLA2, LYPLAL1, LYRM1, LYRM4, LYRM9, LYSET, LYSMD3, LYSMD4, LYST, LZIC, LZTFL1, LZTR1, LZTS1, LZTS2, LZTS3, M6PR, MAB21L3, MACC1, MACIR,
MACO1, MACROD1, MACROH2A1, MAD1L1, MAD2L1, MAD2L1BP, MAD2L2, MADCAM1, MAEA, MAEL, MAF1, MAFA, MAFF, MAFG, MAFK, MAGEF1, MAGI1, MAGI2, MAGIX, MAGOH, MAGOHB, MAIP1, MAK, MAK16, MALT1,
MAMDC4, MAML1, MAML2, MAN1A1, MAN1A2, MAN1B1, MAN1C1, MAN2A2, MAN2B2, MAN2C1, MANBAL, MANEAL, MANF, MANSC1, MAP1LC3B, MAP1LC3B2, MAP1S, MAP2K1, MAP2K2, MAP2K3, MAP2K5, MAP2K6, MAP2K7, MAP3K1, MAP3K10,
MAP3K11, MAP3K12, MAP3K14, MAP3K2, MAP3K21, MAP3K3, MAP3K5, MAP3K6, MAP3K7, MAP3K7CL, MAP3K8, MAP3K9, MAP4, MAP4K1, MAP4K2, MAP4K3, MAP4K4, MAP4K5, MAP6, MAP7, MAP7D1, MAPDA, MAPK1, MAPK10, MAPK11,
MAPK12, MAPK14, MAPK1IP1L, MAPK3, MAPK6, MAPK7, MAPK8, MAPK8IP1, MAPK8IP2, MAPK8IP3, MAPK9, MAPKAP1, MAPKAPK3, MAPKAPK5, MAPKBP1, MAPRE2, MAPT, MARCHF2, MARCHF3, MARCHF4, MARCHF5, MARCHF6, MARCHF7, MARCHF8, MARCHF9,
MARCKS, MARCKSL1, MARF1, MARK1, MARK3, MARK4, MARS2, MARVELD1, MARVELD2, MARVELD3, MAS1, MASP2, MAST1, MAST3, MAST4, MASTL, MAT2A, MAT2B, MATCAP1, MATCAP2, MATN1, MATR3, MAU2, MAVS, MAX,
MAZ, MB21D2, MBD2, MBD3, MBD4, MBD5, MBD6, MBNL1, MBNL3, MBOAT1, MBOAT2, MBOAT7, MBP, MBTD1, MBTPS1, MBTPS2, MCAM, MCAT, MCC, MCCC1, MCCC2, MCF2L, MCF2L2, MCFD2, MCL1,
MCM2, MCM3, MCM3AP, MCM4, MCM5, MCM7, MCM8, MCM9, MCMBP, MCMDC2, MCOLN1, MCOLN2, MCPH1, MCRIP1, MCRIP2, MCTP2, MCUR1, MDC1, MDFIC, MDH1, MDH1B, MDH2, MDK, MDM2, MDM4,
ME1, MEAK7, MECOM, MECR, MED1, MED10, MED13, MED13L, MED14, MED15, MED17, MED20, MED22, MED23, MED24, MED25, MED26, MED29, MED31, MED4, MED6, MED8, MED9, MEF2A, MEF2B,
MEF2C, MEF2D, MEGF8, MEGF9, MEI1, MEIKIN, MEIOC, MEIS2, MELTF, MEMO1, MEN1, MEOX1, MEPCE, MESD, MEST, METAP1, METAP1D, METRN, METTL1, METTL15, METTL16, METTL18, METTL21A, METTL22, METTL23,
METTL25, METTL25B, METTL26, METTL2B, METTL3, METTL4, METTL5, METTL6, METTL8, METTL9, MEX3A, MEX3B, MEX3C, MEX3D, MFAP3, MFAP3L, MFF, MFGE8, MFN2, MFNG, MFSD1, MFSD11, MFSD12, MFSD2B, MFSD6,
MFSD8, MGAT1, MGAT2, MGAT3, MGAT4B, MGAT5, MGAT5B, MGLL, MGME1, MGMT, MGP, MGRN1, MGST2, MGST3, MIA2, MIA3, MIB1, MIB2, MICAL1, MICAL2, MICAL3, MICALL1, MICALL2, MICB, MICOS10,
MICOS10-NBL1, MICOS13, MICU2, MID1, MID1IP1, MIDEAS, MIDN, MIEF1, MIEF2, MIER1, MIF4GD, MIGA2, MILR1, MIMS1, MIMS2, MINAR1, MINDY2, MINDY4, MINK1, MINPP1, MIOS, MIP, MIPEP, MIPOL1, MIR9-1HG,
MIS18A, MIS18BP1, MISFA, MISP3, MITD1, MIX23, MKI67, MKKS, MKLN1, MKNK1, MKNK2, MKRN1, MKRN2, MKRN2OS, MLC1, MLEC, MLF1, MLH1, MLKL, MLLT10, MLLT11, MLLT6, MLST8, MLX, MLXIP,
MLYCD, MMACHC, MMD2, MMP11, MMP17, MMP23B, MMP25, MMP9, MMRN2, MMS22L, MMUT, MNAT1, MND1, MNDA, MNMIP1, MNS1, MNT, MNX1, MOAP1, MOB1A, MOB3A, MOB3B, MOB3C, MOB4, MOCOS,
MOCS1, MOCS3, MOGAT3, MOGS, MON1A, MON1B, MON2, MORC2, MORC3, MORF4L1, MORN1, MORN2, MOSPD1, MOSPD3, MOV10, MOV10L1, MOXD1, MPC1, MPC2, MPDU1, MPDZ, MPEG1, MPG, MPHOSPH6, MPHOSPH8,
MPHOSPH9, MPLKIP, MPND, MPO, MPP1, MPP3, MPP7, MPPE1, MPRIP, MPST, MPV17, MPV17L2, MPZL1, MRAP2, MREG, MRFAP1L1, MRGBP, MRM1, MRM2, MRM3, MRNIP, MROH1, MRPL1, MRPL11, MRPL12,
MRPL15, MRPL16, MRPL17, MRPL18, MRPL19, MRPL2, MRPL20, MRPL21, MRPL24, MRPL3, MRPL30, MRPL33, MRPL34, MRPL35, MRPL36, MRPL38, MRPL39, MRPL4, MRPL40, MRPL41, MRPL42, MRPL44, MRPL45, MRPL48, MRPL51,
MRPL52, MRPL53, MRPL54, MRPL55, MRPL57, MRPL58, MRPL9, MRPS10, MRPS12, MRPS14, MRPS15, MRPS16, MRPS17, MRPS18A, MRPS18B, MRPS18C, MRPS2, MRPS23, MRPS24, MRPS25, MRPS26, MRPS27, MRPS28, MRPS30, MRPS31,
MRPS33, MRPS34, MRPS5, MRPS6, MRPS7, MRRF, MRS2, MRTFA, MRTFB, MRTO4, MS4A1, MS4A14, MS4A6A, MS4A7, MSANTD2, MSANTD3, MSC, MSGN1, MSH2, MSH3, MSH4, MSH5, MSI1, MSI2, MSL1,
MSL2, MSL3, MSLNL, MSMO1, MSMP, MSN, MSRA, MSRB1, MSRB2, MST1, MSX1, MT-ND1, MT-ND3, MT-ND4L, MT2A, MTA1, MTA2, MTA3, MTAP, MTARC1, MTBP, MTCH1, MTCL1, MTCL2, MTCP1,
MTDH, MTERF1, MTERF2, MTERF3, MTERF4, MTF1, MTF2, MTFP1, MTFR1, MTFR1L, MTFR2, MTG1, MTG2, MTHFD1, MTHFD1L, MTHFD2L, MTHFR, MTHFS, MTHFSD, MTIF2, MTIF3, MTLN, MTMR10, MTMR12, MTMR14,
MTMR2, MTMR3, MTMR4, MTMR9, MTO1, MTR, MTRES1, MTREX, MTRF1, MTRF1L, MTRFR, MTRNR2L1, MTSS1, MTSS2, MTTP, MTURN, MTUS1, MTUS2, MTX1, MUC1, MUC13, MUC17, MUL1, MUS81, MUSK,
MUTYH, MVB12A, MVB12B, MVD, MVK, MX1, MX2, MXD1, MXD3, MXD4, MXI1, MYADM, MYB, MYBBP1A, MYBL1, MYBPC1, MYBPC2, MYC, MYCBP, MYCBP2, MYCBPAP, MYCL, MYD88, MYDGF, MYEOV,
MYH10, MYH6, MYH9, MYL11, MYL12A, MYL12B, MYL4, MYL5, MYL6, MYL6B, MYLIP, MYLK, MYLK3, MYNN, MYO15A, MYO15B, MYO16, MYO18A, MYO18B, MYO19, MYO1B, MYO1C, MYO1D, MYO1E, MYO1G,
MYO3B, MYO5B, MYO6, MYO7B, MYO9A, MYO9B, MYOCD, MYOF, MYORG, MYPN, MYPOP, MYRF, MYSM1, MYT1, MYZAP, MZB1, MZF1, MZT2A, MZT2B, N4BP2, N4BP2L1, N4BP3, NAA10, NAA15, NAA16,
NAA20, NAA35, NAA38, NAA40, NAA50, NAA80, NAAA, NAALAD2, NAB1, NAB2, NABP1, NABP2, NACAD, NACC1, NACC2, NADK, NADK2, NADSYN1, NAE1, NAGA, NAGK, NAGLU, NAIF1, NALF1, NAMPT,
NANOS3, NANP, NANS, NAP1L1, NAPA, NAPEPLD, NAPRT, NAPSA, NARF, NARS1, NASP, NAT10, NAT14, NAV2, NAXD, NAXE, NBEAL1, NBEAL2, NBL1, NBN, NBPF11, NBPF19, NBR1, NCALD, NCAPD2,
NCAPD3, NCAPG, NCAPG2, NCAPH2, NCBP1, NCBP2, NCBP2AS2, NCBP3, NCDN, NCEH1, NCF2, NCF4, NCK2, NCKAP1, NCKAP5L, NCKIPSD, NCLN, NCMAP, NCOA1, NCOA2, NCOA3, NCOA4, NCOA6, NCOA7, NCOR1,
NCOR2, NCR2, NCR3, NCR3LG1, NCSTN, NDC1, NDC80, NDE1, NDFIP2, NDOR1, NDRG2, NDST1, NDST2, NDST3, NDUFA10, NDUFA11, NDUFA12, NDUFA13, NDUFA2, NDUFA5, NDUFA6, NDUFA7, NDUFAB1, NDUFAF1, NDUFAF3,
NDUFAF4, NDUFAF5, NDUFAF6, NDUFAF7, NDUFAF8, NDUFB1, NDUFB10, NDUFB11, NDUFB2, NDUFB5, NDUFB6, NDUFB7, NDUFB9, NDUFC1, NDUFC2, NDUFC2-KCTD14, NDUFS1, NDUFS2, NDUFS3, NDUFS5, NDUFS6, NDUFS7, NDUFV2, NDUFV3, NECAB2,
NECAB3, NECAP2, NECTIN1, NECTIN2, NEDD1, NEDD4L, NEDD8, NEDD8-MDP1, NEDD9, NEGR1, NEIL1, NEIL2, NEK11, NEK2, NEK3, NEK4, NEK6, NEK7, NEK8, NEK9, NELFA, NELFB, NELFCD, NELFE, NEMF,
NEMP1, NEMP2, NENF, NETO1, NETO2, NEU1, NEU4, NEURL1B, NEURL2, NEURL4, NEUROD4, NEUROG2, NEUROG3, NF1, NF2, NFAT5, NFATC1, NFATC2, NFATC3, NFATC4, NFE2, NFE2L1, NFE2L2, NFE2L3, NFIA,
NFIB, NFIC, NFIL3, NFIX, NFKB1, NFKB2, NFKBIA, NFKBID, NFKBIE, NFKBIL1, NFKBIZ, NFS1, NFU1, NFX1, NFYA, NFYB, NFYC, NGLY1, NGRN, NHEJ1, NHERF1, NHLRC2, NHLRC3, NHLRC4, NHSL1,
NHSL3, NIBAN1, NIBAN2, NIBAN3, NICN1, NICOL1, NID1, NID2, NIF3L1, NIN, NINJ1, NIP7, NIPA1, NIPA2, NIPAL1, NIPAL2, NIPBL, NIPSNAP1, NIPSNAP2, NIPSNAP3B, NIT2, NKAIN2, NKAIN4, NKAP, NKD1,
NKG7, NKIRAS1, NKPD1, NKRF, NKTR, NKX2-3, NKX2-8, NLE1, NLGN2, NLK, NLN, NLRC3, NLRC5, NLRP3, NLRP4, NLRP7, NLRX1, NMB, NME1, NME2, NME3, NME6, NME7, NMNAT1, NMNAT3,
NMRAL1, NMRK1, NMRK2, NMT1, NMT2, NMUR1, NOA1, NOAZFP, NOB1, NOC2L, NOC3L, NOC4L, NOCT, NOD1, NOG, NOL10, NOL11, NOL12, NOL3, NOL4, NOL4L, NOL7, NOL8, NOL9, NOLC1,
NOM1, NOP10, NOP14, NOP16, NOP2, NOP53, NOP56, NOP58, NOPCHAP1, NOS1AP, NOS3, NOSIP, NOTCH1, NOTCH2NLA, NOTCH4, NOTUM, NOX3, NOX5, NOXA1, NOXO1, NPAS1, NPAT, NPC1, NPDC1, NPEPL1,
NPHP1, NPHP3, NPHP4, NPHS2, NPL, NPLOC4, NPM1, NPM2, NPM3, NPR2, NPR3, NPRL3, NPTN, NPTX1, NPTXR, NPW, NPY5R, NQO2, NR0B2, NR1D1, NR1D2, NR1H2, NR1H3, NR2C1, NR2C2,
NR2F1, NR2F6, NR3C1, NR3C2, NR4A1, NR4A2, NR4A3, NR6A1, NRARP, NRAS, NRBF2, NRBP1, NRBP2, NRDC, NRF1, NRG1, NRG2, NRG3, NRG4, NRIP1, NRL, NRM, NRN1, NRP1, NRP2,
NRROS, NRXN2, NRXN3, NSA2, NSD1, NSD2, NSD3, NSFL1C, NSL1, NSMAF, NSMCE1, NSMCE3, NSMCE4A, NSRP1, NSUN3, NSUN4, NSUN5, NSUN6, NSUN7, NT5C, NT5C2, NT5C3A, NT5DC2, NT5DC3, NT5DC4,
NT5E, NTAQ1, NTHL1, NTMT1, NTN1, NTPCR, NTRK1, NUB1, NUBP2, NUBPL, NUCB2, NUCLEOLIN, NUDC, NUDCD1, NUDCD2, NUDCD3, NUDT1, NUDT11, NUDT12, NUDT14, NUDT15, NUDT16, NUDT16L1, NUDT17, NUDT18,
NUDT19, NUDT3, NUDT4, NUDT4B, NUDT5, NUDT6, NUDT8, NUDT9, NUF2, NUFIP1, NUFIP2, NUGGC, NUMA1, NUMB, NUMBL, NUP107, NUP133, NUP153, NUP155, NUP160, NUP188, NUP205, NUP210, NUP214, NUP35,
NUP37, NUP42, NUP43, NUP50, NUP54, NUP58, NUP62, NUP85, NUP88, NUP93, NUP98, NUS1, NUTF2, NUTM1, NVL, NWD1, NXF1, NXN, NXPH3, NXPH4, NXT1, NYAP1, OARD1, OAS2, OAS3,
OAT, OAZ1, OAZ2, OBI1, OBSCN, OBSCN-AS1, OBSL1, OCEL1, OCIAD1, OCSTAMP, ODAD1, ODAD3, ODAD4, ODAPH, ODC1, ODR4, OFD1, OGA, OGFOD1, OGFOD2, OGFOD3, OGFR, OGFRL1, OGG1, OGT,
OLFM2, OLFML2A, OLIG1, OMA1, ONECUT2, OPA1, OPA3, OPLAH, OPRD1, OPRK1, OPRL1, OPTN, OR2AG2, OR4D11, OR51E2, ORAI1, ORAI2, ORAI3, ORC1, ORC2, ORC3, ORC4, ORC5, ORC6, ORMDL1,
ORMDL3, OS9, OSBP2, OSBPL11, OSBPL1A, OSBPL3, OSBPL8, OSBPL9, OSCP1, OSGEPL1, OSGIN1, OSGIN2, OSM, OSR2, OST4, OSTC, OSTF1, OSTM1, OTOA, OTOGL, OTOP2, OTUD1, OTUD3, OTUD4, OTUD5,
OTUD6B, OTUD7B, OTULIN, OTX2, OVOL1, OXA1L, OXLD1, OXNAD1, OXR1, OXSM, OXSR1, OXTR, P2RX4, P2RX5, P2RX6, P2RY10, P2RY11, P2RY12, P2RY2, P2RY8, P3H1, P3H4, P4HA1, P4HA2, P4HB,
P4HTM, PA2G4, PAAF1, PAAT, PABIR2, PABPC1, PABPC4, PACC1, PACS1, PACS2, PACSIN1, PACSIN2, PACSIN3, PADI2, PAF1, PAFAH1B2, PAFAH1B3, PAFAH2, PAH, PAICS, PAIP1, PAIP2, PAK1, PAK1IP1, PAK4,
PALB2, PALD1, PALM, PALM2AKAP2, PALMD, PALS1, PALS2, PAM, PAN2, PAN3, PANK2, PANK3, PANK4, PANO1, PANX1, PAOX, PAPLN, PAPPA, PAPSS2, PAQR3, PAQR4, PAQR7, PAQR9, PARD3, PARD3B,
PARD6B, PARD6G, PARK7, PARL, PARN, PARP1, PARP10, PARP12, PARP14, PARP15, PARP16, PARP2, PARP3, PARP4, PARP6, PARP8, PARP9, PARPBP, PARVB, PARVG, PASK, PATJ, PATL1, PATL2, PATZ1,
PAX2, PAX5, PAX6, PAX8, PAXBP1, PAXIP1, PAXX, PBK, PBLD, PBRM1, PBX1, PBX2, PBX3, PBX4, PC, PCBD1, PCBD2, PCBP1, PCBP2, PCBP3, PCBP4, PCCA, PCCB, PCDH1, PCDH9,
PCDHGC3, PCED1A, PCF11, PCGF2, PCGF3, PCGF5, PCGF6, PCID2, PCIF1, PCK2, PCLAF, PCM1, PCMT1, PCMTD1, PCMTD2, PCNA, PCNP, PCNT, PCNX3, PCNX4, PCOLCE, PCSK1N, PCSK4, PCSK6, PCSK7,
PCSK9, PCTP, PCYT1A, PDAP1, PDCD1, PDCD10, PDCD11, PDCD1LG2, PDCD2, PDCD4, PDCD5, PDCD6, PDCD6IP, PDCD7, PDCL3, PDE12, PDE2A, PDE3B, PDE4A, PDE4C, PDE4D, PDE4DIP, PDE5A, PDE6B, PDE6D,
PDE7A, PDE8A, PDE9A, PDF, PDGFA, PDGFB, PDGFC, PDGFRL, PDHX, PDIA2, PDIA3, PDIA4, PDIA6, PDIK1L, PDK2, PDK3, PDK4, PDLIM1, PDLIM2, PDLIM4, PDLIM5, PDLIM7, PDP1, PDP2, PDPK1,
PDS5A, PDS5B, PDSS1, PDSS2, PDXDC1, PDXK, PDXP, PDZD2, PDZD4, PDZD7, PDZK1, PDZRN3, PEA15, PEAK1, PEAK3, PEBP4, PECR, PEDS1, PEDS1-UBE2V1, PELO, PEMT, PENK, PEPD, PER1, PER2,
PER3, PERP, PES1, PEX1, PEX10, PEX11B, PEX11G, PEX12, PEX13, PEX14, PEX2, PEX3, PEX39, PEX5, PFAS, PFDN4, PFKFB2, PFKFB3, PFKFB4, PFKL, PFKM, PFN1, PFN2, PFN4, PGAM1,
PGAM2, PGAM5, PGAP1, PGAP2, PGAP3, PGBD1, PGBD2, PGBD3, PGBD4, PGBD5, PGD, PGK1, PGLS, PGM2, PGM2L1, PGM3, PGP, PGPEP1, PGPEP1L, PGRMC1, PGRMC2, PGS1, PHACTR1, PHACTR2, PHACTR3,
PHACTR4, PHAX, PHB1, PHB2, PHC1, PHC2, PHC3, PHETA1, PHF1, PHF10, PHF11, PHF12, PHF13, PHF19, PHF2, PHF21A, PHF21B, PHF23, PHF24, PHF3, PHF7, PHIP, PHKB, PHKG2, PHLDA1,
PHLDA2, PHLDA3, PHLDB1, PHLDB2, PHLPP1, PHLPP2, PHOSPHO1, PHPT1, PHRF1, PHTF1, PHYH, PHYHIPL, PI4K2B, PI4KA, PIAS2, PIAS3, PIAS4, PIBF1, PICALM, PIDD1, PIERCE1, PIERCE2, PIEZO1, PIEZO2, PIF1,
PIGB, PIGBOS1, PIGC, PIGG, PIGK, PIGL, PIGM, PIGN, PIGO, PIGP, PIGQ, PIGT, PIGV, PIGW, PIGX, PIGZ, PIH1D1, PIK3AP1, PIK3C2A, PIK3C2B, PIK3C3, PIK3CA, PIK3CB, PIK3CD, PIK3CG,
PIK3IP1, PIK3R1, PIK3R2, PIK3R3, PIK3R5, PIK3R6, PIKFYVE, PILRA, PIM1, PIM3, PIMREG, PIN4, PINK1, PINLYP, PINX1, PIP4K2B, PIP4K2C, PIP4P2, PIP5K1B, PIP5K1C, PIP5KL1, PIPOX, PISD, PITHD1, PITPNA,
PITPNB, PITPNC1, PITPNM1, PITPNM2, PITPNM3, PITRM1, PITX2, PITX3, PIWIL4, PJA2, PJVK, PKD1, PKD2, PKDCC, PKHD1L1, PKIA, PKIG, PKM, PKMYT1, PKN2, PKN3, PKNOX1, PKP2, PKP3, PKP4,
PLA1A, PLA2G12A, PLA2G15, PLA2G4C, PLA2G4D, PLA2G6, PLAA, PLAAT2, PLAAT3, PLAAT4, PLAC8, PLAG1, PLAGL1, PLAGL2, PLAT, PLAU, PLAUR, PLB1, PLBD2, PLCB3, PLCB4, PLCD3, PLCG1, PLCG2, PLCL1,
PLCL2, PLCXD1, PLCXD2, PLD1, PLD2, PLD3, PLD5, PLD6, PLEC, PLEK, PLEKHA2, PLEKHA3, PLEKHA6, PLEKHA7, PLEKHA8, PLEKHB2, PLEKHF1, PLEKHF2, PLEKHG1, PLEKHG2, PLEKHG3, PLEKHG4, PLEKHG5, PLEKHG6, PLEKHH1,
PLEKHH3, PLEKHJ1, PLEKHM1, PLEKHM3, PLEKHO1, PLEKHO2, PLGRKT, PLIN2, PLIN3, PLIN5, PLK2, PLK3, PLK4, PLK5, PLLP, PLOD2, PLOD3, PLPP1, PLPP2, PLPP3, PLPP5, PLPP6, PLPPR1, PLPPR2, PLPPR3,
PLS1, PLSCR1, PLSCR3, PLSCR4, PLTP, PLVAP, PLXDC1, PLXNA1, PLXNA2, PLXNA3, PLXNB1, PLXNB2, PLXNB3, PLXNC1, PLXND1, PM20D1, PM20D2, PMAIP1, PMCH, PMEL, PMEPA1, PMFBP1, PML, PMPCA, PMS1,
PMS2, PMVK, PNCK, PNISR, PNKD, PNKP, PNMA1, PNMA2, PNMA8C, PNMT, PNN, PNOC, PNPLA1, PNPLA2, PNPLA4, PNPLA7, PNPLA8, PNPO, PNRC1, PNRC2, POC1A, POC1B, POC5, PODXL2, POF1B,
POFUT1, POFUT2, POFUT3, POFUT4, POGK, POGLUT2, POGLUT3, POGZ, POLA2, POLB, POLD1, POLD3, POLD4, POLDIP2, POLDIP3, POLE, POLE3, POLE4, POLG, POLG2, POLI, POLK, POLL, POLM, POLN,
POLR1A, POLR1B, POLR1C, POLR1D, POLR1F, POLR1G, POLR2A, POLR2B, POLR2C, POLR2D, POLR2E, POLR2H, POLR2J3, POLR2K, POLR2L, POLR3B, POLR3C, POLR3D, POLR3E, POLR3G, POLR3GL, POLR3H, POLR3K, POM121, POMK,
POMP, POMT2, PON2, POP1, POP4, POP7, POPDC1, POR, PORCN, POT1, POU2AF1, POU2F1, POU4F1, POU6F1, PPA2, PPAN, PPARA, PPARD, PPARG, PPARGC1B, PPAT, PPCDC, PPCS, PPDPF, PPEF1,
PPFIA1, PPFIA3, PPFIA4, PPFIBP1, PPFIBP2, PPHLN1, PPIA, PPIB, PPID, PPIE, PPIF, PPIH, PPIL2, PPIL3, PPIL4, PPIL6, PPIP5K2, PPM1A, PPM1B, PPM1D, PPM1F, PPM1G, PPM1H, PPM1J, PPM1K,
PPM1L, PPM1M, PPOX, PPP1CA, PPP1CC, PPP1R10, PPP1R12A, PPP1R12B, PPP1R12C, PPP1R13B, PPP1R14A, PPP1R14B, PPP1R15A, PPP1R16A, PPP1R16B, PPP1R18, PPP1R1C, PPP1R2, PPP1R21, PPP1R35, PPP1R37, PPP1R3B, PPP1R3D, PPP1R3E, PPP1R42,
PPP1R8, PPP1R9B, PPP2CA, PPP2CB, PPP2R1A, PPP2R2A, PPP2R2C, PPP2R2D, PPP2R3A, PPP2R5A, PPP2R5B, PPP2R5C, PPP2R5D, PPP2R5E, PPP3CA, PPP3CB, PPP3CC, PPP3R1, PPP4C, PPP4R1, PPP4R2, PPP4R3A, PPP4R3B, PPP5C, PPP5D1P,
PPP6C, PPP6R1, PPP6R2, PPP6R3, PPRC1, PPTC7, PPWD1, PRADC1, PRAF2, PRAG1, PRAM1, PRAME, PRC1, PRCC, PRCP, PRDM1, PRDM10, PRDM11, PRDM12, PRDM15, PRDM16, PRDM2, PRDM4, PRDM5, PRDM6,
PRDM8, PRDX1, PRDX2, PRDX4, PRDX5, PRDX6, PRELID1, PRELID2, PRELID3A, PRELID3B, PREP, PREX1, PRH1, PRICKLE1, PRICKLE3, PRICKLE4, PRIM1, PRIMPOL, PRKAA1, PRKAA2, PRKAB1, PRKAB2, PRKACA, PRKACB, PRKAG1,
PRKAR1A, PRKAR1B, PRKAR2A, PRKAR2B, PRKCA, PRKCB, PRKCD, PRKCE, PRKCH, PRKCSH, PRKCZ, PRKD2, PRKD3, PRKDC, PRKN, PRKRA, PRKX, PRLR, PRM3, PRMT1, PRMT2IP, PRMT3, PRMT5, PRMT7, PRMT9,
PRND, PROB1, PROM1, PROS1, PROSER1, PROSER2, PROSER3, PRPF18, PRPF31, PRPF38A, PRPF38B, PRPF39, PRPF40A, PRPF40B, PRPF6, PRPSAP1, PRPSAP2, PRR11, PRR12, PRR14L, PRR22, PRR3, PRR33, PRR34, PRR4,
PRR5, PRR5-ARHGAP8, PRR7, PRRC1, PRRC2A, PRRC2B, PRRC2C, PRRG4, PRRT2, PRRX1, PRSS16, PRSS2, PRSS27, PRSS41, PRSS55, PRTFDC1, PRTG, PRXL2B, PRXL2C, PSAT1, PSCA, PSD, PSD2, PSD4, PSEN1,
PSEN2, PSIP1, PSMA1, PSMA7, PSMB1, PSMB10, PSMB3, PSMB8, PSMB9, PSMC1, PSMC2, PSMC3, PSMC3IP, PSMC4, PSMC5, PSMD10, PSMD12, PSMD13, PSMD14, PSMD3, PSMD4, PSMD5, PSMD6, PSMD7, PSMD8,
PSMD9, PSME2, PSME3, PSME3IP1, PSME4, PSMF1, PSMG1, PSMG2, PSMG3, PSMG4, PSPH, PSRC1, PSTK, PSTPIP2, PTAFR, PTAR1, PTBP1, PTBP2, PTBP3, PTCD1, PTCD2, PTCH1, PTDSS1, PTDSS2, PTEN,
PTER, PTGER1, PTGES2, PTGES3, PTGIS, PTGR3, PTH1R, PTK2, PTK2B, PTK6, PTK7, PTMA, PTMS, PTOV1, PTP4A2, PTPA, PTPDC1, PTPMT1, PTPN1, PTPN11, PTPN12, PTPN13, PTPN18, PTPN2, PTPN21,
PTPN22, PTPN23, PTPN4, PTPN6, PTPN7, PTPRA, PTPRC, PTPRCAP, PTPRD, PTPRF, PTPRH, PTPRN2, PTPRS, PTPRT, PTPRU, PTRH1, PTRHD1, PTTG1, PTTG1IP, PUDP, PUF60, PUM1, PUM3, PURA, PURB,
PURG, PUS1, PUS10, PUS7, PUS7L, PUSL1, PVR, PVRIG, PXDNL, PXK, PXMP2, PXN, PXT1, PXYLP1, PYCR1, PYCR2, PYCR3, PYGB, PYGL, PYGO1, PYM1, PYROXD1, PYURF, QDPR, QKI,
QNG1, QPCTL, QRICH1, QRICH2, QRSL1, QSER1, QSOX1, QSOX2, QTMAN, R3HCC1, R3HDM1, R3HDM2, R3HDML, RAB10, RAB11A, RAB11B, RAB11FIP1, RAB11FIP2, RAB11FIP4, RAB12, RAB14, RAB15, RAB18, RAB1A, RAB1B,
RAB20, RAB21, RAB22A, RAB23, RAB24, RAB26, RAB27A, RAB28, RAB29, RAB2A, RAB2B, RAB30, RAB32, RAB33B, RAB34, RAB35, RAB38, RAB3A, RAB40C, RAB4A, RAB4B, RAB5A, RAB5IF, RAB6A, RAB7A,
RAB8A, RAB8B, RABAC1, RABEP2, RABEPK, RABGAP1, RABGAP1L, RABGEF1, RABGGTA, RABGGTB, RABIF, RABL3, RABL6, RAC1, RAC2, RAC3, RAD1, RAD17, RAD21L1, RAD23A, RAD23B, RAD50, RAD51, RAD51AP1, RAD51B,
RAD51C, RAD52, RAD54B, RAD54L, RAD9A, RAD9B, RADX, RAF1, RAG1, RAI1, RAI14, RALA, RALB, RALGAPA1, RALGAPA2, RALGAPB, RALGDS, RALY, RAMP3, RAN, RANBP1, RANBP17, RANBP2, RANBP6, RANBP9,
RANGAP1, RANGRF, RAP1A, RAP1B, RAP1GAP, RAP1GDS1, RAP2A, RAP2B, RAP2C, RAPGEF1, RAPGEF2, RAPGEF3, RAPGEF5, RAPGEF6, RAPGEFL1, RAPH1, RARA, RARS1, RARS2, RASA1, RASA3, RASD2, RASGEF1B, RASGEF1C, RASGRP1,
RASGRP2, RASGRP3, RASGRP4, RASIP1, RASL10A, RASL11A, RASL11B, RASSF1, RASSF4, RASSF5, RASSF8, RAVER1, RAVER2, RB1, RB1CC1, RBAK, RBBP4, RBBP5, RBBP6, RBBP7, RBBP8, RBBP9, RBFA, RBIS, RBKS
